Organism: Rattus norvegicus
Source: ChIP-Atlas target genes
Method: ChIP-seq peaks within 1 kb of the transcription start site, averaged over public experiments; at most 1,000 genes are listed

Genes ranked by mean peak score (1000):
Ctrb1, Pi15, Dguok, Slc25a18, Klf13, Smpdl3b, Pin1, Pag1, N5, Cetn4, Mettl24, Eapp, C13h1orf105, Septin8, Psat1, Tti2, Rpl3, Ccdc181, Mttp, Muc15, Ankrd40, Ttc39d, Srsf7, Spata2, Tmigd1,
Mstn, Ephx4, Lyz2, Lims1, Dclk1, Zcrb1, H2ax, Kif1b, Sf3b4, Tomm40, Eif3c, Rdm1, Pabpc1, Fen1, Csrnp2, Ece2, Btg1, St18, Phyhd1, Jund, Plpp6, Poldip3, Lgsn, Elmo2, Atp1a1,
Gtf3c6, Cyp1b1, Bloc1s6, Pgm1, Mknk2, Slc25a4, Arhgdib, Nabp1, H4c14, Src, Kpna3, Exosc9, Prelid3a, Kcne5, Sec61a2, Tbc1d7, Xirp2, Trak1, Ppfia4, Fus, Mustn1, H3f3b, Ddx59, Slc3a2, Itprid2,
Med16, Slc26a7, Cabyr, Ubn2, Atp1b2, Atl2, Sil1, Zfp24, Limd2, Jpt1, Ier5, Zbtb37, Cmtm5, Rtn3, Cry2, Inpp5k, Slc24a1, Errfi1, Acsbg1, Ulk2, Mat2b, Opa3, Wscd1, Stk40, Cpvl,
Dnai3, Ech1, Klhl9, Chmp2a, Rheb, Amd1, Xpc, Lsm3, Mlc1, Kgd4, Idua, Arf2, Cep83, Rplp0, Rhbdl3, Fam162a, Mix23, Ccdc107, Gtsf2, Coq8b, Chaf1b, Ext2, Pax4, Myadml2, Spon2,
Mtus2, Trib1, G2e3, Kifap3, Ankrd6, Adtrp, Aarsd1, Rhob, Wdr45b, Calm1, Pipox, Tcta, Dbh, Mapk10, Ccno, Tmie, Tomm20, Prkar1b, Ubb, Ints6, Smad2, Fscn1, Ctsd, Casc3, Abca8a,
Rogdi, Pitpna, Tubb2a, Selenoi, Pnrc1, Qtman, C1ql3, Gtpbp10, Gapdh, Slc38a7, Dynll2, Rbm4b, Nop56, Sh3gl1, Hist1h2bg, Rin1, Borcs5, Slc9a1, Klf15, Arl6ip1, Grcc10, Ankrd61, Per2, Cyb5r3, Klf2,
Llgl1, Clxn, Fkbp3, Cul9, Calr, Cdca4, Ston2, Srsf3, Tlr12, Unc13a, Cdk11b, Tle1, Ndufb8, Mideas, Rps27, Fap, Gadd45g, Ncan, Cdc7, Hspa5, Nap1l5, Apobec4, Srxn1, Rcn2, Sf3b1,
Rae1, Prc1, Slc15a1, Ppp1r3c, Mdm2, Crot, Ndufs5, Atosa, Nup107, Bcas2, Vxn, Tollip, Bsg, Fam13a, Scamp3, Psmb2, Nox3, F8a1, Eif4a1, Ankrd10, Llph, Dnaja1, Taf13, Npvf, Eef1a1,
Pex11b, Hrh1, Slc16a14, Rpl22l1, Ddx5, Cep95, Synrg, Wsb1, Amdhd2, Mtmr12, Pik3r3, Npm1, Sirt6, Ankrd24, Ube2q1, Akap8l, Eif4a2, Ubxn10, Traf7, Hexim1, Cdt1, Lysmd3, Sde2, Hist2h2aa3, Cct7,
Spag9, Impdh2, Dapk3, Cenpa, Exd2, Dapp1, Ube2s, Cxcr4, Por, Hmgcs1, Hsd11b1, Rp1, Hnrnpd, Sult1a1, Entpd6, Tsc22d1, Tigd2, Slf2, Maco1, Sod2, Tle4, E4f1, Amotl2, Colq, Ggct,
Pum1, Pacsin1, Insig1, Crem, Parp1, Leng8, Slc41a1, Ddb2, Micu1, Zfp870, Sun1, Arl4d, Rplp1, Rad23b, Ppp4r3a, Tiam1, Hcar1, Clk2, Gadd45b, B3galnt1, Rnf111, Rps28, Ndufa7, Ldha, Htt,
Mad2l1bp, Afg3l2, Kcnk10, Nampt, Caly, Dact3, Slc25a30, Ankrd13d, Sntn, Usp30, Tlcd5, Mtfr1l, Fam120b, Fabp3, Klhl4, Bcar1, Fam168b, Adam23, Eif3d, Dusp1, Rxfp1, Nqo1, Tgfbr1, Bkgd, Rnf44,
Nckap1, Med21, Hmgb1, Ftl1, RT1-M1-4, Rnd1, Mob4, Polg2, Tfrc, Ddit4, Ubxn2b, Cep78, Rgcc, Etv5, Dusp6, Ddx10, Tut1, Eif4a3, Snn, Skp1, Rrm2b, Rmc1, Cnep1r1, Spta1, Marcksl1,
Higd1a, Btbd10, Aqp9, Rfxank, Ndufa5, Borcs8, Ruvbl2, Phka1, Gys1, Dcbld2, Azin1, Tpk1, Btbd17, Baiap2, Slc12a4, Gne, Junb, Ubc, Rnf34, Pip5k1c, Morn2, Ulk1, P4hb, Dnajc16, Cpsf6,
Hist1h2bq, Krcc1, Xpr1, Sp4, Gnrh1, C10h5orf15, Acta2, Hsp90ab1, Crocc, Shank2, N4bp1, Sertad1, Gtf2a1, Pole4, Pisd, Cx3cl1, Thnsl1, Enkur, Abcb8, Mafb, Faf1, B3galnt2, Oaz1, Mylip, Itpa,
Cyp3a18, Itih3, Ghrh, Tmem97, Rnf2, Nol10, Zfp385b, Cirbp, Zfp426, Cinp, Grin1, Dlg2, Pcyt2, Odc1, Fbxw2, Eef2, Cox20, Ptma, Ppie, Pex5, Icos, Uso1, Fabp5, Dglucy, Cep85,
Homer2, Dennd11, Arih1, Fstl5, Tubb4b, Tmem175, Iba57, Gak, Slc35a5, Atg3, Aacs, Sarm1, Rcan1, Mypop, Actb, Vkorc1l1, Rad51, Mtpap, Fez1, Dusp14, Tbce, Micu3, Fgf13, Agtr1a, Denr,
Prkag1, Maml1, Usp53, Eepd1, Tpd52, Rps2, Rabggtb, Arsl, C3h11orf96, C17h6orf62-ps1, Ppp1r15a, Pfkfb3, Ifng, Rgs3, Hax1, Cltc, Amz2, Ift70b, Ppm1g, Pdlim7, Pdia6, Pcm1, Laptm4a, Rsrp1, Klf6,
Chrac1, Rps12, Mtf2, Kdelr2, Cdc42, Carm1, Lrriq3, Fpgt, Trpm7, Arrdc2, Atp6v1c1, Upf3a, Mtrfr, Mphosph9, Sesn2, Nprl3, Snw1, H4c1, Dnaja4, Akirin1, Nrdc, Myl12a, Slc5a6, Rab6a, Atraid,
Usp20, C3h9orf78, Esrra, Nxf1, Dnajb9, Atp6v1b2, C1h11orf98, Psmd5, Srsf6, Usp28, Gpr162, Ascc2, Klhl21, Gpr19, Rsph3, Ptcd2, Mrps27, Dusp19, Ptms, Camta1, Adrm1, Plaat1, Hmox2, Sec63, Ctnnbip1,
Prnp, Prdx1, Crybb1, Anp32e, Mt3, Mat2a, Aldoa, Rhobtb1, Pld3, Cisd2, Syt11, Letm1, Ptov1, Thop1, Emp1, Tnik, Igsf9b, Id4, Nopchap1, Pnkd, Idh2, Dcps, Cfl1, Usp36, Fasn,
Zfp292, Cap2, Stat2, Or2f2, Hsd17b7, Mgat4b, Trappc2l, Oc90, Nsun6, Galns, Nanp, Fxyd3, Cdk13, Slc7a5, Sc5d, Ppp1r8, Gtf2b, Fntb, C14h5orf52, Pnn, Dusp18, Tas1r1, Lipt2, Os9, Nap1l1,
Dclre1a, Rtf2, Eif3j, Ccnt1, Acly, Vamp2, Ppp1r1a, Fbxo30, Bhlhe40, Gls, Tusc3, Tmed5, Thap12, Nucleolin, Azin2, Rsrc2, Kntc1, Gclc, Zfp330, Irak1bp1, Fam89b, Clic4, Dyrk1a, Hnrnpab, Pitpnb,
Park7, Fbxl21, Ppm1b, Nedd9, Dot1l, Cuta, Sclt1, C2h4orf33, Ugdh, Vma12, Srsf2, Ociad1, Mfsd11, Zscan21, Pou3f2, Crip2, Atp7b, Alg11, Yae1, Polg, Gale, Exd1, Erc1, Chp1, Fosb,
Atad1, Msmo1, Rpl41, Plk2, Nsdhl, Spcs3, Ptk2, Mef2a, Lamtor1, Ier2, Nsg2, Ndufb9, Gabarapl2, Ciz1, Chka, Abhd5, Pgam1, Hspa8, Hmgn2, Siah2, Abcf3, Tubb3, Sbf1, Lmna, Cstb,
Aldoc, Epas1, Matr3, Dnajb2, Trnau1ap, Vti1b, Ptcd3, Polr1a, Kmt5b, Ddx41, Bin1, Rnf126, Tjap1, Max, Fads2, Arrb2, Nsrp1, Lmln, Crebrf, Pim3, Ift88, Acvr1c, Vcl, Usp8, Cav1,
Raly, Rab22a, Osbpl8, Lifr, Iffo2, Hacd3, Mrpl51, Lamc1, Ttpal, Ptch1, Cdkn2aip, Tbc1d10a, Sf1, Kctd4, Esyt2, Ciart, Cd82, Rell1, Txnl1, Ints2, Ikzf5, C1h19orf48, Acadsb, Tomm7, Myh14,
Traf6, Nudt2, Lhx2, Rps8, Tln1, Tekt2, Creb3, Derl1, Smim14, Plec, S100a10, Erp44, Sgf29, Pdss2, Ankrd17, Zfp608, Ubtd1, Olfm3, Mms19, Glul, Slc1a4, Suco, Tnrc18, Slc25a45, Sfxn3,
Rpl23, Gga2, Anapc4, Pla2g2c, Idh1, Cyp2j3, Snrpg, Rnf187, Mrpl35, Eid1, Klhl7, Angptl1, Vamp4, Txnrd1, Glrx, Egln2, Alas1, Dnajc25, Cox5a, Mphosph6, Mink1, Usp21, Faim, Tsc1, Nr4a1,
Bbof1, Slc35e1, Rexo2, Rbfa, Gcc2, Gpn3, Fam216a, Dld, Arrdc3, Sorbs2, Lgals8, Pkp2, Tsg101, Slc39a14, Mus81, Mak16, Cited2, Fbxo5, Ctsl, Ndrg2, Gadd45a, Sfi1, Rbpj, Ifrd1, Cluh,
Timp2, Ppil4, Pi4kb, Mmd2, Cenpi, Cdkn1b, Cdc42se2, Dnai7, Usp4, Mtmr14, Stx4, Chi3l1, Kdm4c, Enpp3, Cnbp, Usp15, Pkd1, Ints4, Fdx2, Shank1, Rprd1a, Map3k13, Adpgk, Trmt44, Lmtk2,
Arf1, Fchsd1, Or5ap2, Vps26c, Cdk20, Zfp213, Pmvk, Snf8, Myo9b, Haus8, Golga1, Donson, H3c15, Rnpc3, Mtch1, Lix1, Trrap, Spindoc, Slc13a5, Ergic3, Cops4, Ttc39c, Slc20a1, Mrpl40, Hira,
Nt5dc3, Vamp3, Rab3gap2, Nub1, Clasrp, Rtn4, Nab1, Icam5, Sox9, Lztr1, Klf9, Rpl10a, Pskh1, Prpsap2, Celf6, Or5ap2b, C17h6orf62, Ino80c, Ehd1, B9d2, Wwc2, Tra2a, Mmaa, Sptssa, Snx18,
Scgn, Ppia, Slc26a8, Mapk14, Ddit3, Bdnf, Casp8ap2, Tmx4, Trim37, Ikbip, Apaf1, Ap1ar, Ybx3, Jrkl, Ctsk, Ccdc82, Trabd, Map2k2, Lypla1, Orai1, Synpo, Alkbh5, Phyh, Lyrm9, Gss,
Ube2ql1, Gabarap, Zswim2, Txndc11, T2, Pnpla8, Aldh7a1, Kdm3a, Bzw1, Tsc22d2, Dgat2, Setd3, Rraga, Tsfm, Rasgrf1, Dynll1, Foxo3, Wdr41, Rhot2, Psap, Exosc5, Bckdha, Rimoc1, C2cd2l, B4galt3,
Urm1, Nptn, Naa15, Glg1, Extl1, Map2k1, Fbxw5, Diaph1, C8g, Zdhhc6, Vti1a, Rpl37a, Inka2, Vdac3, Rap1b, Blvrb, Uap1, Snupn, Sbds, Eif1b, Atp2b1, Abhd11, Styxl1, Nptx1, Mdh2,
Mapk6, Dmc1, Asah1, Saraf, Uspl1, Rps20, Hist3h2ba, Hint3, Hgh1, Sqstm1, Sdhc, Sardh, Fem1b, Wwp2, Nudt16l1, Nckipsd, Cacybp, Tmem65, Nmd3, Herpud2, Ext1, Ap3d1, Or4d6, Etnk1, Txnl4a,
Stag1, Naa12, Atf4, Rsbn1, Dram2, Cept1, Acot2, Nucb2, Metap2, Sub1, Smndc1, Tor1aip2, Cenpu, Itgb1, Wdr91, Lamp5, Twf2, Sacm1l, Ap2a1, Hif1a, Rabl2, Plxna2, Gtf2e2, Zc3h10, Ralb,
Hat1, Eloa, Tpst1, Cfap20, Bambi, Trim39, Tigar, Rmdn3, Ppp1r2, Rassf2, Rapgef6, Ola1, Lhpp, Ddx52, Zswim7, Ttc19, Sigmar1, Iqub, Dusp3, Clba1, Coro1a, Wdr37, Uts2b, Idi1, Id1

Factor: Arnt (aryl hydrocarbon receptor nuclear translocator)
